embryonic pericardial cell
Drosophila melanogaster, Alliance of Genome Resources curated wild-type expression

Pericardial cell of the embryo.

Identifier: FBbt:00005678
Parent terms: is a pericardial cell; is a trunk mesoderm derivative; part of presumptive embryonic/larval circulatory system

Genes expressed here (12):
- Mes2 (Mesoderm-expressed 2): (embryonic stage 16, immunohistochemistry) PMID:17029287
- apt (apontic): (embryonic stage 12, in situ reporter) PMID:10072779; (embryonic stage 12, RNA in situ) PMID:10072779
- lin-28 (lin-28): (embryonic stage 14, immunohistochemistry) PMID:30415010; (embryonic stage 13, immunohistochemistry) PMID:30415010; 5 more
- svp (seven up): (embryonic stage 15, in situ reporter) PMID:11404079
- rl (rolled): (embryonic stage 15, immunohistochemistry) PMID:20154139
- zfh1 (Zn finger homeodomain 1): (embryonic stage, immunohistochemistry) PMID:10072779
- Hand (hand): (embryonic stage 12, in situ reporter) PMID:16713197; (embryonic stage 15, in situ reporter) PMID:16467358; 10 more
- tin (tinman): (embryonic stage 14, immunohistochemistry) PMID:9362473; (embryonic stage 16, immunohistochemistry) PMID:26983369
- Pax (Paxillin): (embryonic stage 14, RNA in situ) PMID:11179695; (embryonic stage 15, RNA in situ) PMID:11179695; 2 more
- hbs (hibris): (embryonic stage 14, RNA in situ) PMID:11684662; (embryonic stage 14, immunohistochemistry) PMID:11684662
- eve (even skipped): (embryonic stage 13, immunohistochemistry) PMID:11493541; (embryonic stage 14, immunohistochemistry) PMID:19270174; 6 more
- odd (odd skipped): (embryonic stage 16, immunohistochemistry) PMID:15282158; (embryonic stage 15, immunohistochemistry) PMID:15282158
